# MK-8353

Organism: Homo sapiens
Source: DGIdb

Targets (5):
- NRAS (NRAS proto-oncogene, GTPase): JAX-CKB
- BRAF (B-Raf proto-oncogene, serine/threonine kinase): JAX-CKB
- MAPK1 (mitogen-activated protein kinase 1): inhibitor; ChEMBL, GuideToPharmacology
- MAPK3 (mitogen-activated protein kinase 3): inhibitor; ChEMBL, GuideToPharmacology
- EPHB2 (EPH receptor B2): TTD
